Organism: Rattus norvegicus
Source: miEAA, GO Annotations indirect mature

microRNAs (4):
rno-let-7a-5p, rno-miR-18a-5p, rno-miR-378a-3p, rno-miR-434-3p

microRNA set: positive regulation of intrinsic apoptotic signaling pathway by p53 class mediator (GO:1902255)
